Organism: Homo sapiens
Source: miEAA, miRPathDB GO Cellular component mature

microRNAs (1):
hsa-miR-4762-5p

microRNA set: centriolar subdistal appendage
